Organism: Drosophila melanogaster
Source: FlyBase phenotype annotations (phenotypic class, or the anatomical structure affected)

Genes whose perturbation gives this phenotype (1):
- tup (tailup): tup<isl-1> (somatic clone) PMID:17276922; tup<1> PMID:17276922

Phenotype: adult antennal lobe projection neuron VA7m lPN
Adult uniglomerular antennal lobe projection neuron from the lateral neuroblast (ALl1) dorsal hemilineage with dendrites that mainly innervate antennal lobe glomerulus VA7m (Bates et al., 2020). The axons of these neurons innervate the lateral horn. There are around three of these per hemisphere, they fasciculate with the medial antennal lobe tract and they are cholinergic (Bates et al., 2020).
Identifier: FBbt:00067365
Synonyms: VA7m lPN; VA7m_lPN
Parent terms: is a adult uniglomerular antennal lobe projection neuron lPN; is a adult olfactory projection neuron; is a adult antennal lobe projection neuron to lateral horn; is a adult cholinergic neuron; is a medial antennal lobe tract projection neuron
